# oligohydramnios

Organism: Saccharomyces cerevisiae S288C
Source: Alliance of Genome Resources disease annotations
Evidence codes: ISS sequence or structural similarity

A placenta disease that is characterized by a deficiency of amniotic fluid sometimes resulting in an embryonic defect through adherence between embryo and amnion.

Associated genes (1):
- NOP14 (snoRNA-binding rRNA-processing protein NOP14): implicated, ISS based on NOP14 (Hsa) PMID:29440706

Identifier: DOID:12215
Synonyms: antepartum oligohydramnios; oligohydramnios - delivered
Parent terms: is a placenta disease; is a Pregnancy Complications
